GO term: chloroplast (part 4 of 5)
Species: Arabidopsis thaliana
Database: Gene Ontology annotations
Description: A chlorophyll-containing plastid with thylakoids organized into grana and frets, or stroma thylakoids, and embedded in a stroma.
Identifier: GO:0009507
Parent terms: is a plastid
Child terms with annotated genes: chloroplast thylakoid (535); granum (3); chloroplast starch grain (6); chloroplast stroma (813); chloroplast envelope (719); magnesium chelatase complex (4); chloroplast isoamylase complex (1); TOC-TIC supercomplex I (3)
Aspect: cellular component
Evidence codes: HDA high-throughput direct assay; IBA biological aspect of ancestor; IC inferred by curator; IDA direct assay; IEA electronic annotation; IPI physical interaction; ISM sequence model; ISS sequence or structural similarity; NAS non-traceable author statement; RCA reviewed computational analysis; TAS traceable author statement

Genes annotated directly, continued:
- AT5G35100: located in, HDA PMID:18431481; IEA
- PGP1: located in, IDA PMID:12609031; HDA PMID:18431481; ISS PMID:12068104
- AT2G35040: located in, HDA PMID:18431481; HDA PMID:25293756; ISM
- RPL12-A: located in, HDA PMID:18431481; HDA PMID:25293756; IEA; ISM
- SVL2: located in, HDA PMID:18431481
- AT3G43540: located in, HDA PMID:18431481; ISM
- LEJ1 (Cystathionine beta-synthase (CBS) family protein): located in, HDA PMID:18431481; HDA PMID:25293756
- AGY1: located in, HDA PMID:18431481; ISM
- DAL1: located in, IDA PMID:27799549
- APS1: located in, HDA PMID:18431481; IDA PMID:8058839; ISM
- AT1G20410: located in, IDA PMID:35269820
- NADP-ME2: is active in, IBA | located in, HDA PMID:18431481; ISM
- AT2G15690: located in, IDA PMID:28760958
- AT2G07698: located in, HDA PMID:18431481
- TAF15b: located in, HDA PMID:18431481
- ndhK: located in, HDA PMID:18431481; ISM
- PDF1B: located in, HDA PMID:18431481; ISM
- AT2G10940: located in, HDA PMID:18431481
- PIFI: located in, HDA PMID:18431481; ISM
- PTAC12: is active in, IBA | located in, HDA PMID:18431481; IDA PMID:20603003; IEA
- FTSH12: located in, IDA PMID:14630971; HDA PMID:18431481; ISM
- AT2G09990: located in, HDA PMID:18431481
- PTAC3: located in, HDA PMID:18431481
- GSTU19: located in, HDA PMID:18431481
- ABCI15: located in, HDA PMID:18431481; ISM
- TSB2: located in, IDA PMID:1840915; IEA; ISM
- SPPA: located in, HDA PMID:18431481; ISM
- PSRP2: located in, HDA PMID:18431481; IDA PMID:21923745; IDA PMID:24220572; HDA PMID:25293756; 2 more
- GLDP1: located in, HDA PMID:18431481
- CRY3: located in, IDA PMID:12834405; IEA; ISM
- OTP81: is active in, IBA | located in, IDA PMID:19934379; IEA; ISM
- J8: located in, IDA PMID:23894646; IEA; ISM
- AT1G21440 (Phosphoenolpyruvate carboxylase family protein): located in, HDA PMID:18431481; HDA PMID:25293756; ISM
- ADT6: is active in, IBA | located in, IDA PMID:19136569; IEA; ISM
- PETC: located in, HDA PMID:18431481; ISM
- RHON1 (Rho termination factor): is active in, IBA | located in, HDA PMID:18431481; IDA PMID:21365755; IDA PMID:22735703; IEA; 1 more
- LHCB5: located in, HDA PMID:18431481; ISM
- AT5G12470: located in, HDA PMID:18431481; ISM
- AT3G05345: is active in, IBA | located in, IDA PMID:23894646; ISM
- accD: located in, HDA PMID:18431481; ISM
- EDD1: located in, IDA PMID:16251277; HDA PMID:18431481; HDA PMID:25293756; IDA PMID:9707529; 2 more
- UGP3: is active in, IBA | located in, IDA PMID:19286968; IEA; ISM
- PAI3: located in, IDA PMID:7890741; IEA; ISM
- HDS: is active in, IBA | located in, IDA PMID:11943178; HDA PMID:18431481; HDA PMID:25293756
- SIG4: is active in, IBA | located in, ISS; IEA; ISM
- BCA5: located in, IDA PMID:17407539; HDA PMID:18431481; IDA PMID:36149291; IEA; 1 more
- ATS2: located in, IDA PMID:15169931; HDA PMID:18431481; ISM
- ISA3: located in, HDA PMID:18431481; IEA; ISM
- AT1G22410: located in, IDA PMID:21365755; IEA; ISM
- AT1G29040: located in, HDA PMID:18431481
- AT5G18380: located in, HDA PMID:18431481; ISM
- PTAC6: located in, IC PMID:16326926; IC PMID:31128276; IDA PMID:35328480; IEA; 1 more
- AT5G59690: located in, HDA PMID:18431481
- AT5G12040: located in, HDA PMID:18431481; HDA PMID:25293756; IEA; ISM
- LHCB2.2: located in, HDA PMID:18431481; ISM
- AT5G35400: is active in, IBA | located in, IDA PMID:35269820
- AT5G47860: is active in, IDA PMID:40671680 | located in, HDA PMID:18431481; ISM
- ADG1: located in, HDA PMID:18431481; HDA PMID:25293756; IEA; ISM
- OEP80 (outer envelope protein of 80 kDa): is active in, IBA | located in, HDA PMID:18431481; ISM
- AT1G02150: located in, HDA PMID:18431481
- VDAC1: located in, HDA PMID:18431481
- KASI: located in, HDA PMID:18431481; HDA PMID:25293756; ISM
- NHL2 (NDR1/HIN1-like 2): located in, IDA PMID:14666423
- ACO2: located in, HDA PMID:18431481; HDA PMID:25293756; ISM
- G6PD5: located in, HDA PMID:18431481; ISM
- RR21: located in, HDA PMID:18431481
- PTAC2: is active in, IBA | located in, IDA PMID:17395793; HDA PMID:18431481; IEA; ISM
- BIP1: located in, HDA PMID:18431481; ISM
- AT2G19730: located in, HDA PMID:18431481
- OHP: located in, HDA PMID:18431481; ISM
- AT2G18465: located in, IDA PMID:23894646; ISM
- PLR1: located in, HDA PMID:18431481; IEA; ISM
- AT3G23460: located in, HDA PMID:18431481
- AT3G48420: located in, HDA PMID:18431481; HDA PMID:25293756; IEA; ISM
- AT5G38060: located in, HDA PMID:25293756
- EMB2279: is active in, IBA | located in, IDA PMID:29686056; IEA; ISM
- AT3G29430: located in, IDA PMID:23729351; IEA; ISM
- AT2G35450: located in, HDA PMID:18431481; HDA PMID:25293756; ISM
- psbF: located in, HDA PMID:18431481
- CRR7: located in, IDA PMID:16359395; HDA PMID:18431481; IEA
- HEME2: located in, HDA PMID:18431481; IEA; ISM
- CAC2: located in, HDA PMID:18431481; HDA PMID:25293756; IEA; ISM; 1 more
- TGG1: located in, HDA PMID:18431481
- AT5G08670: located in, HDA PMID:18431481
- AT3G03890: located in, HDA PMID:18431481; IDA PMID:33284325; IEA
- AT5G27560: located in, HDA PMID:18431481; ISM
- LHCA2: located in, HDA PMID:18431481; ISM
- PDH-E1 BETA: located in, HDA PMID:18431481; TAS PMID:9393637; IEA; ISM
- NPC6: located in, IDA PMID:29655284
- MURE: is active in, IBA | located in, IDA PMID:18036201; IEA; ISM
- EMB3113: located in, HDA PMID:18431481; IDA PMID:27006483; IEA; ISM
- AT5G13410: located in, HDA PMID:18431481; HDA PMID:25293756; ISM
- AT5G52960: located in, HDA PMID:25293756; ISM
- SPP: located in, HDA PMID:18431481; ISM
- AKR2: located in, HDA PMID:25293756
- ALDH5F1: located in, HDA PMID:18431481; ISM
- ATPC2: located in, IDA PMID:1826905; IDA PMID:22328157; ISM
- SHD: located in, HDA PMID:18431481; ISM
- TRP1: located in, HDA PMID:18431481; IEA; ISM; ISS PMID:9107035
- HBP5: located in, HDA PMID:18431481
- PSAE-1: located in, HDA PMID:18431481; HDA PMID:25293756; ISM
- HCF244 (NAD(P)-binding Rossmann-fold superfamily protein): is active in, IBA | located in, HDA PMID:18431481; ISM
- AT2G32520: located in, HDA PMID:18431481; ISM
- AT1G80380: is active in, IBA | located in, HDA PMID:18431481; HDA PMID:25293756; IEA; ISM; 1 more
- ESM1: located in, HDA PMID:18431481
- AT4G38380: located in, HDA PMID:18431481; ISM
- LHCB4.3: located in, HDA PMID:18431481; ISM
- EMB3003: located in, HDA PMID:18431481; HDA PMID:20061580; ISM
- DRT112: located in, HDA PMID:18431481; HDA PMID:25293756; ISM
- GGPS1: located in, IDA PMID:10759500; HDA PMID:18431481; IDA PMID:23729351; IEA; 1 more
- OASC: located in, HDA PMID:18431481; HDA PMID:25293756; ISM
- FdC1: is active in, IBA | located in, HDA PMID:18431481; IDA PMID:20966083; IEA; ISM
- CLPB4: located in, HDA PMID:18431481; ISM
- EMB269: located in, IDA PMID:19636801; IDA PMID:20408996
- AT5G17530: located in, HDA PMID:18431481; ISM
- SBE2.1: located in, HDA PMID:18431481; HDA PMID:25293756; ISM
- BGLU18: located in, HDA PMID:18431481
- PnsB2: located in, HDA PMID:18431481; ISM
- EDA9: located in, HDA PMID:18431481; IEA; ISM
- AT5G14260: located in, HDA PMID:18431481; HDA PMID:25293756; ISM
- AT2G41040: located in, HDA PMID:18431481; ISM
- AT1G24040: is active in, IBA | located in, IDA PMID:32633465; IEA; ISM
- PDE327: located in, HDA PMID:18431481; ISM
- PDS3 (phytoene desaturase 3): located in, HDA PMID:18431481; TAS PMID:9700076; IEA; ISM
- GSH2 (glutathione synthetase 2): located in, IDA PMID:15610346; HDA PMID:25293756; IEA; ISM
- Lhca5: located in, HDA PMID:18431481; ISM
- rpl16: located in, HDA PMID:18431481; IEA; ISM
- EMB1241: located in, HDA PMID:18431481; HDA PMID:25293756; IDA PMID:30927692
- AT3G04820 (Pseudouridine synthase family protein): located in, IDA PMID:35269820; ISM
- NUDX19: located in, IDA PMID:18815383; IEA; ISM
- HEME1: located in, HDA PMID:18431481; HDA PMID:25293756; IEA; ISM
- AT1G60990: located in, HDA PMID:18431481; IDA PMID:21984653; IEA
- EMB975: is active in, IBA | located in, IDA PMID:40265857; ISM
- UVR3: located in, IDA PMID:29069446; ISM
- AT4G25370: located in, HDA PMID:18431481; HDA PMID:25293756; IEA; ISM
- Tic22-IV (Tic22-like family protein): located in, HDA PMID:18431481; ISM
- HMA1: located in, HDA PMID:18431481; ISM
- AT4G18440: located in, HDA PMID:18431481; ISM
- CDPMEK: located in, HDA PMID:18431481; HDA PMID:25293756; ISM
- rps14: located in, HDA PMID:18431481; IEA; ISM
- ZKT: located in, HDA PMID:18431481; HDA PMID:25293756; ISM
- J11: is active in, IBA | located in, IDA PMID:23894646; ISM
- TH1: is active in, IBA | located in, IDA PMID:17174261; HDA PMID:18431481; IEA; ISM
- HINT 2: located in, HDA PMID:18431481; HDA PMID:25293756
- LUT2: located in, TAS PMID:8837512; ISM
- AT1G56190: located in, HDA PMID:18431481; HDA PMID:25293756; IEA; ISM
- FER3: located in, HDA PMID:18431481; IEA; ISM; ISS PMID:11672431
- Tic20-V: located in, HDA PMID:18431481; ISM
- CPN60B: located in, NAS PMID:1347275; HDA PMID:18431481; HDA PMID:25293756; ISM
- FTSH8: located in, IDA PMID:14630971; HDA PMID:18431481; IEA; ISM
- AT4G02660: located in, HDA PMID:18431481
- CRB: located in, HDA PMID:18431481; HDA PMID:20061580; IEA
- AT4G02725: located in, HDA PMID:18431481; ISM
- AT3G06980: located in, HDA PMID:18431481
- CYP97A3: located in, HDA PMID:18431481; IEA; ISM
- rps2: located in, HDA PMID:18431481; IEA; ISM
- psbC: located in, HDA PMID:18431481; ISM
- ACHT2: is active in, IBA | located in, HDA PMID:18431481; IDA PMID:19109414; IEA; ISM
- AT5G10910: located in, IDA PMID:32095829; ISM
- AT5G60720: located in, HDA PMID:18431481; ISM
- rpl2: located in, HDA PMID:18431481; IEA; ISM
- AT4G26555: located in, HDA PMID:18431481; HDA PMID:25293756; ISM
- PSRP4: located in, HDA PMID:18431481; IDA PMID:21923745; IEA; ISM
- PEX11D: located in, HDA PMID:18431481
- AT4G03150: located in, HDA PMID:25293756
- FAB1: located in, HDA PMID:18431481; ISM
- RPS10B: located in, HDA PMID:18431481
- NFU3: located in, IDA PMID:12553879; IEA; ISM
- AT5G14080: located in, HDA PMID:18431481
- ndhA: located in, HDA PMID:18431481; NAS PMID:8768377; ISM
- TIC40: located in, IDA PMID:15659100; HDA PMID:18431481; ISM
- NQR: located in, HDA PMID:18431481; ISM
- AT4G02530: located in, HDA PMID:18431481; HDA PMID:25293756; ISM
- CXIP2: located in, HDA PMID:18431481; HDA PMID:25293756; IEA; ISM
- FNR2: located in, HDA PMID:18431481; HDA PMID:25293756; ISM
- AT1G76450 (Photosystem II reaction center PsbP family protein): located in, HDA PMID:18431481; HDA PMID:25293756; ISM
- AT4G33500: is active in, IBA | located in, HDA PMID:18431481; IDA PMID:28815858; ISM
- ATP-PRT2: located in, HDA PMID:18431481; IEA; ISM
- AT5G23890: located in, HDA PMID:18431481; ISM
- LHCB3: located in, HDA PMID:18431481; ISM
- CRR2: located in, IEA; ISM; ISS PMID:14617084
- PSRP3/1 (Ribosomal protein PSRP-3/Ycf65): is active in, IBA | located in, HDA PMID:18431481; IDA PMID:21923745; IEA; ISM
- EMB3105: located in, HDA PMID:18431481; IEA; ISM
- ATS1: located in, HDA PMID:18431481; HDA PMID:25293756; ISM
- CaS: located in, HDA PMID:18431481; IDA PMID:18507772; ISM
- AT2G27290: located in, HDA PMID:18431481; ISM
- AT1G62780: located in, HDA PMID:18431481; HDA PMID:25293756; ISM
- AT4G17560: located in, HDA PMID:18431481; IEA; ISM
- FAP3: located in, HDA PMID:18431481
- AT2G01210: located in, HDA PMID:18431481
- AT1G28140: located in, HDA PMID:18431481; ISM
- AT1G24360: located in, HDA PMID:18431481; IDA PMID:32245791; IEA; ISM
- AT4G24830: located in, HDA PMID:18431481; HDA PMID:25293756; IEA; ISM
- AT3G04000: located in, IDA PMID:21169366; IEA; ISM
- AT3G29185: located in, HDA PMID:25293756; ISM
- TIC21: located in, HDA PMID:18431481; ISM
- AT4G39960: located in, HDA PMID:18431481; IDA PMID:23894646; IEA
- AT4G19880: located in, HDA PMID:25293756; ISM
- SS4: is active in, IBA | located in, HDA PMID:18431481; IDA PMID:29133376; IEA; ISM
- EMB3120: located in, HDA PMID:18431481; ISM
- AT5G46580 (pentatricopeptide (PPR) repeat-containing protein): located in, HDA PMID:18431481; IEA; ISM
- AT5G66530: located in, HDA PMID:18431481; HDA PMID:25293756; ISM
- TOC33: located in, HDA PMID:18431481; ISM
- NFU1: located in, IDA PMID:12553879; IDA PMID:15031412; IEA; ISM
- GLR3.5 (glutamate receptor 3.5): located in, IDA PMID:25367859; ISM
- LPA19: located in, HDA PMID:18431481; ISM
- ASA2: located in, TAS PMID:1392592; HDA PMID:18431481; IEA
- AT2G27680: located in, HDA PMID:18431481; HDA PMID:20061580; ISM
- AT1G05140: is active in, IBA | located in, HDA PMID:18431481; ISM
- LEJ2 (Cystathionine beta-synthase (CBS) family protein): located in, HDA PMID:18431481; IDA PMID:22021414; IEA
- AMY3: located in, IDA PMID:15637061; HDA PMID:18431481; IEA
- SVR3: located in, HDA PMID:18431481; IDA PMID:21187014; IEA; ISM
- AT1G54520 (myelin-associated oligodendrocyte basic protein): is active in, IBA | located in, HDA PMID:18431481; ISM
- AT5G65685: is active in, IBA | located in, IDA PMID:32471861; ISM
- AT4G16155: located in, IDA PMID:11056213; HDA PMID:18431481; IEA; ISM
- NDPK1: located in, HDA PMID:18431481
- AT5G41620: located in, HDA PMID:18431481
- AT5G53080: located in, IDA PMID:29140512; ISM
- G6PD2: located in, ISM; ISS PMID:15634201
- FOLK: is active in, IDA PMID:38124486; IBA | located in, ISM
- AT1G14810: located in, HDA PMID:18431481; HDA PMID:25293756; ISM
- IMD2: located in, HDA PMID:18431481; ISM
- FTRA2: located in, HDA PMID:18431481; HDA PMID:25293756; IEA; ISM
- PRPL28: located in, HDA PMID:18431481; IEA; ISM
- ARASP: is active in, IBA | located in, HDA PMID:18431481; ISM
- AT1G66330 (senescence-associated family protein): is active in, IBA | located in, IDA PMID:21940719; IEA; ISM
- ECB2: located in, IDA PMID:19500301; IEA
- AT1G07920: located in, HDA PMID:18431481
- AT3G53560: located in, HDA PMID:18431481; ISM
- rpoB: located in, HDA PMID:18431481; IDA PMID:9161043; IEA; ISM
- ADC2: located in, IDA PMID:28109885; IEA
- RPL24: located in, HDA PMID:18431481; IDA PMID:21923745; IEA; ISM
- AT4G37920: located in, IDA PMID:35222475; ISM
- emb1211: located in, HDA PMID:18431481
- AT1G07700: located in, HDA PMID:18431481; HDA PMID:25293756; IEA; ISM
- LPA3 (Low PSII Accumulation 3): located in, HDA PMID:18431481; IEA; ISM
- AT1G75460: located in, HDA PMID:18431481; ISM
- EMB2083 (AAA-type ATPase family protein): is active in, IBA | located in, HDA PMID:18431481; ISM
- emb2738: located in, HDA PMID:18431481; IDA PMID:28675462; ISM
- CLPP6: located in, HDA PMID:18431481; HDA PMID:25293756; ISM
- LDA: located in, HDA PMID:18431481; HDA PMID:25293756
- AT3G56160: located in, HDA PMID:18431481; ISM
- ABCD2: located in, HDA PMID:18431481; IEA; ISM
- ycf15-A: located in, TAS PMID:10574454; IEA; ISM
- AT5G63060 (Sec14p-like phosphatidylinositol transfer family protein): located in, HDA PMID:18431481
- SFR2: located in, HDA PMID:18431481; IEA
- VDAC3: located in, HDA PMID:18431481
- ATHM3 (Thioredoxin superfamily protein): located in, IDA PMID:19218459; HDA PMID:25293756; ISM
- LSU2: located in, IDA PMID:36769138
- atpE: located in, HDA PMID:18431481; ISM
- UK/UPRT1: is active in, IBA | located in, IDA PMID:21828290; IEA
- AT3G24506: located in, IDA PMID:31937683; ISM
- AT1G35250: is active in, IBA | located in, IDA PMID:24214063; IEA; ISM
- AT3G25660: located in, HDA PMID:18431481; HDA PMID:25293756; IEA; ISM
- GH9B1: located in, HDA PMID:18431481
- PAM68: located in, HDA PMID:18431481
- ADK: located in, IDA PMID:15618410; ISM
- AT1G02660: is active in, IBA | located in, IDA PMID:29666162; IEA
- AT1G18170: located in, HDA PMID:18431481; ISM
- CFM3B (CRM family member 3B): is active in, IBA | located in, IDA PMID:18431481; IEA; ISM
- AT1G77670: located in, IDA PMID:21365755
- AT2G43560: located in, HDA PMID:18431481; HDA PMID:25293756; ISM
- ROC7: located in, HDA PMID:18431481; ISM
- AT1G27070: is active in, IBA | located in, IDA PMID:28684429; IEA; ISM
- CLH2: located in, ISM; ISS PMID:10611389
- AT3G23700: located in, HDA PMID:18431481; IDA PMID:26513458; ISM
- AT2G25830 (YebC-like protein): located in, HDA PMID:18431481; HDA PMID:25293756; ISM
- NFU2: located in, IDA PMID:12553879; IDA PMID:15031412; HDA PMID:18431481; IEA; 1 more
- AT1G52220: located in, HDA PMID:18431481; ISM
- NPQ7: is active in, IBA | located in, IDA PMID:20087601; ISM
- PMSR4: located in, IDA PMID:15516509; HDA PMID:18431481; HDA PMID:25293756
- ty2 (thioredoxin Y2): located in, IDA PMID:15531707; HDA PMID:18431481; HDA PMID:25293756; ISM
- AT3G51140: located in, HDA PMID:18431481
- AT2G04039: located in, HDA PMID:18431481; ISM
- FSD1: located in, NAS PMID:15772282; HDA PMID:18431481; IDA PMID:23057508; IDA PMID:9765550; 2 more
- AT5G10460: located in, HDA PMID:18431481; ISM
- emb2394 (Ribosomal protein L6 family): located in, HDA PMID:18431481; IEA; ISM
- AT1G73530: is active in, IBA | located in, HDA PMID:18431481; IDA PMID:28213559; IEA
- TOC34: located in, HDA PMID:18431481; ISM
- BCAT3: is active in, IBA | located in, IDA PMID:12068099; HDA PMID:18431481; HDA PMID:25293756; IEA; 1 more
- AT5G39790: located in, IDA PMID:19038037; IEA
- AT4G08580: located in, HDA PMID:18431481
- KIN11 (SNF1 kinase homolog 11): located in, IDA PMID:19211700; IEA
- PUR5: located in, HDA PMID:18431481; HDA PMID:25293756; IEA; ISM
- PHS2: located in, HDA PMID:18431481
- AT5G03420: is active in, IBA | located in, IDA PMID:28684429; IEA; ISM
- MPPalpha: located in, IDA PMID:22131051
- AT4G24750: located in, HDA PMID:18431481; IEA; ISM
- TSA1: located in, HDA PMID:18431481; IDA PMID:18844775; HDA PMID:25293756; IDA PMID:7890741; 2 more | is active in, IBA
- AT1G23180: located in, HDA PMID:18431481; ISM
- AT4G20760: located in, IDA PMID:29877633; ISM
- AT5G56730: located in, HDA PMID:18431481
- PTAC17: is active in, IDA PMID:37965006 | located in, HDA PMID:18431481; ISM
- CFM3A: is active in, IBA | located in, HDA PMID:18431481; IEA; ISM
- FUG1: located in, IDA PMID:17416734; HDA PMID:18431481; IEA; ISM
- RNEE/G: located in, HDA PMID:18431481; IDA PMID:18515828
- PTAC15: is active in, IBA | located in, HDA PMID:18431481; IDA PMID:21464319; IDA PMID:31685645; IEA
- PSBP-1: located in, HDA PMID:18431481; HDA PMID:25293756; ISM
- SULA: located in, HDA PMID:18431481; IEA; ISM
- CRK20: located in, HDA PMID:18431481
- AT1G78915: located in, HDA PMID:18431481
- AT1G73170: located in, HDA PMID:18431481; ISM
- MSH1 (MUTL protein homolog 1): located in, IDA PMID:16169894; IEA
- ABCB28: located in, HDA PMID:18431481
- AT2G37660: located in, HDA PMID:18431481; HDA PMID:25293756; IEA; ISM
- SNF4: located in, IDA PMID:30003611; IEA
- AT1G50450: located in, HDA PMID:18431481
- FADA (fatty acid desaturase A): is active in, IBA | located in, IDA PMID:19682287; ISM
- PGR7: is active in, IBA | located in, IDA PMID:20657737
- AT5G48110 (Terpenoid cyclases/Protein prenyltransferases superfamily protein): located in, IDA PMID:27933080; IEA; ISM
- ATAB2: located in, HDA PMID:18431481; IEA; ISM
- AT1G15170: located in, HDA PMID:18431481
- DIN10: located in, HDA PMID:18431481; HDA PMID:25293756; ISM
- AKRP: located in, IDA PMID:17092312; IEA; ISM
- AT4G34090: is active in, IBA | located in, HDA PMID:18431481; HDA PMID:25293756; ISM
- AT2G03740: located in, HDA PMID:25005920; ISM
- AT3G19810: is active in, IBA | located in, IDA PMID:27574185; ISM
- DRT101: located in, IDA PMID:36799458; ISM
- cpHsc70-1: is active in, IBA | located in, HDA PMID:18431481; HDA PMID:25293756; IDA PMID:30927692; ISM
- AOR: located in, HDA PMID:18431481; HDA PMID:25293756; IEA; ISM
- DGK6: located in, HDA PMID:18431481
- GSA2: is active in, IBA | located in, HDA PMID:18431481; HDA PMID:25293756; IDA PMID:25840087; IEA; 1 more
- AT2G42220: located in, HDA PMID:18431481; IEA; ISM
- AT1G36320: located in, IDA PMID:35222475; ISM
- RPS5B: located in, HDA PMID:18431481
- AT1G53120 (RNA-binding S4 domain-containing protein): located in, HDA PMID:18431481; ISM
- HO2: located in, IDA PMID:10072395; IEA; ISM
- NUDX14: located in, HDA PMID:18431481; IDA PMID:18815383; IEA; ISM
- KEA1: is active in, IBA | located in, HDA PMID:18431481; IDA PMID:24794527; ISM
- emb1796: located in, HDA PMID:18431481; IDA PMID:28760958
- BCCP2: is active in, IBA | located in, IDA PMID:11299381; IEA; ISM
- AT4G13010: located in, HDA PMID:18431481
- rpl14: located in, HDA PMID:18431481; IEA; ISM
- AT4G32250: is active in, IBA | located in, HDA PMID:18431481
- FD3 (ferredoxin 3): located in, HDA PMID:25293756; IEA; ISM
- GGT1: located in, HDA PMID:18431481
- AT4G10300: located in, HDA PMID:18431481; HDA PMID:25293756
- THX: located in, HDA PMID:18431481; HDA PMID:25293756; ISM
- AT3G44620: located in, HDA PMID:18431481; ISM
- SCO1: located in, IDA PMID:16525888; HDA PMID:18431481; HDA PMID:25293756; IEA; 1 more
- EMB3137: located in, HDA PMID:18431481; IEA; ISM
- AT1G61850: located in, IDA PMID:12226489; IEA
- DRT111: located in, ISS PMID:8479917
- AT5G40450: located in, HDA PMID:18431481
- AT3G61320: located in, IDA PMID:26947269; ISM
- SVR1: is active in, IBA | located in, IDA PMID:18599582; IEA; ISM
- AT4G30310: located in, HDA PMID:18431481
- AT1G16445: located in, HDA PMID:18431481; IEA
- AT3G19900: located in, HDA PMID:18431481
- NADK2: located in, HDA PMID:18431481; IDA PMID:41091769; IEA; ISM
- AT2G37240: located in, HDA PMID:18431481; IEA
- HCAR: is active in, IBA | located in, IDA PMID:21934147; IEA; ISM
- AT4G38200: located in, HDA PMID:18431481
- LIL3:1: located in, HDA PMID:18431481; ISM
- PGDH (D-3-phosphoglycerate dehydrogenase): located in, HDA PMID:18431481; IDA PMID:9867856; IEA; ISM
- AKN2: located in, IDA PMID:19304933; IEA; ISM
- PAA1: located in, HDA PMID:18431481; HDA PMID:25293756; ISM
- FTSH6: located in, IDA PMID:14630971; IEA; ISM
- SRS: located in, IDA PMID:16107332; IDA PMID:16251277; HDA PMID:18431481; IEA; 1 more
- AT2G20270: located in, HDA PMID:18431481; HDA PMID:25293756; IEA; ISM
- NPQ6: is active in, IBA | located in, IDA PMID:20087601; ISM
- AT2G01870: located in, HDA PMID:18431481
- AT3G12930: is active in, IBA | located in, HDA PMID:18431481; IEA; ISM
- AT4G03410: located in, IDA PMID:35084440
- AT1G68280: is active in, IBA | located in, IDA PMID:24214063; IEA
- AT3G23020: located in, IDA PMID:32779277; IEA; ISM
- AT1G78140: located in, HDA PMID:18431481; ISM
- ycf4: located in, TAS PMID:10574454; HDA PMID:18431481; ISM
- CPNIFS: located in, IDA PMID:12427997; HDA PMID:18431481; IEA; ISM
- GUN5: is active in, IBA | located in, IDA PMID:17135235; HDA PMID:18431481; HDA PMID:20061580; ISM
- ROC3: located in, HDA PMID:18431481
- AT5G53920: located in, IDA PMID:26116422; ISM
- AT1G44920: located in, HDA PMID:18431481; ISM
- AT5G11480: located in, IDA PMID:25566271
- NPQ4: located in, HDA PMID:18431481; ISM
- RIP2: located in, HDA PMID:18431481; IEA
- Z-ISO: located in, HDA PMID:18431481; ISM
- AT4G22840: located in, IDA PMID:28351992; ISM
- PMDH1: located in, HDA PMID:18431481
- OSB3: located in, IDA PMID:17189341; IEA; ISM
- RBCS1B: located in, HDA PMID:18431481; HDA PMID:25293756; IEA; ISM
- PGL34: located in, HDA PMID:18431481; ISM

Genes annotated directly: located in, ISM (2941):
4CL1, 4CL3, 4CL5, 4CL8, AACT1, AAE1, AAE11, AAE12, AAE13, AAE17, AAE18, AAE2, AAE5, AAH, AAO2, AAO3, ABAP1, ABCA12, ABCB2, ABCB20, ABCB6, ABCC10, ABCC14, ABCC3, ABCC4,
ABCC5, ABCC6, ABCC8, ABCC9, ABCF5, ABCI10, ABCI4, ABCI9, ABIL4, ABP1, ACA1, ACA7, ACAT2, ACBP2, ACC2, ACD1-LIKE, ACOS5, ACR4, ACR5, ACR6, ACX4, ADF1, ADR1-L1, AGD15, AGL26,
AGT3, AHG11, AIG1, AILP1, ALDH11A3, ALDH2B4, ALDH2B7, ALDH6B2, ALDH7B4, ALF4, ALG3, ALN, ALPHA-SNAP2, AMI1, AN, ANN6, ANNAT2, ANNAT3, ANNAT4, AOP3, APC2, APC3, APG12B, APG8A, APG9,
APK3, APP1, APPB1, APRR6, APX6, AR192, AR781, ARA6, ARAC9, ARC3, ARK2, ARP8, ARR15, ARR3, ARV1, ASAT1, ASE1, ASE3, ASN3, ASP4, AST56, AST91, ASY3, AT14A, AT1G01355,
AT1G01390, AT1G01490, AT1G01540, AT1G01800, AT1G01840, AT1G01910, AT1G01920, AT1G01980, AT1G02270, AT1G02370, AT1G02410, AT1G02420, AT1G02470, AT1G02550, AT1G02810, AT1G02830, AT1G02890, AT1G02965, AT1G03510, AT1G03540, AT1G03670, AT1G03730, AT1G04340, AT1G04390, AT1G04480,
AT1G04590, AT1G04810, AT1G04945, AT1G05005, AT1G05030, AT1G05060, AT1G05780, AT1G05860, AT1G06000, AT1G06143, AT1G06240, AT1G06440, AT1G06500, AT1G06540, AT1G06710, AT1G07030, AT1G07160, AT1G07200, AT1G07210, AT1G07280, AT1G07476, AT1G07550, AT1G07690, AT1G07705, AT1G07990,
AT1G08390, AT1G08400, AT1G08530, AT1G08610, AT1G08890, AT1G08900, AT1G09160, AT1G09370, AT1G09575, AT1G09645, AT1G09794, AT1G09900, AT1G10310, AT1G10417, AT1G10585, AT1G10610, AT1G10865, AT1G10980, AT1G11040, AT1G11050, AT1G11170, AT1G11220, AT1G11230, AT1G11362, AT1G11470,
AT1G11500, AT1G11560, AT1G11770, AT1G12244, AT1G12330, AT1G12390, AT1G12460, AT1G12615, AT1G12760, AT1G12790, AT1G13130, AT1G13490, AT1G13540, AT1G13630, AT1G13750, AT1G13990, AT1G14185, AT1G14190, AT1G14230, AT1G14310, AT1G14390, AT1G14490, AT1G14560, AT1G14590, AT1G14688,
AT1G15165, AT1G15350, AT1G15370, AT1G15760, AT1G15810, AT1G16040, AT1G16350, AT1G16360, AT1G16840, AT1G17410, AT1G17610, AT1G17665, AT1G18197, AT1G18310, AT1G18360, AT1G18390, AT1G18410, AT1G18420, AT1G18470, AT1G18680, AT1G18700, AT1G18720, AT1G18773, AT1G19170, AT1G19200,
AT1G19550, AT1G19710, AT1G20132, AT1G20320, AT1G20490, AT1G20500, AT1G20823, AT1G20880, AT1G21400, AT1G21475, AT1G21500, AT1G21530, AT1G21920, AT1G22040, AT1G22140, AT1G22290, AT1G22660, AT1G22830, AT1G23070, AT1G23120, AT1G23130, AT1G23250, AT1G23340, AT1G23580, AT1G23640,
AT1G23645, AT1G23660, AT1G23890, AT1G23910, AT1G24000, AT1G24060, AT1G24090, AT1G24310, AT1G24350, AT1G25500, AT1G25520, AT1G25570, AT1G26180, AT1G26710, AT1G26720, AT1G27090, AT1G27190, AT1G27210, AT1G27400, AT1G27530, AT1G28150, AT1G28410, AT1G28600, AT1G28690, AT1G28700,
AT1G29120, AT1G29270, AT1G29465, AT1G29730, AT1G29740, AT1G29810, AT1G30160, AT1G30200, AT1G30550, AT1G30700, AT1G30710, AT1G30720, AT1G30740, AT1G30910, AT1G31130, AT1G31430, AT1G31530, AT1G31690, AT1G31720, AT1G31790, AT1G31840, AT1G31850, AT1G31920, AT1G31950, AT1G32090,
AT1G33050, AT1G33230, AT1G33265, AT1G33290, AT1G33360, AT1G33480, AT1G33750, AT1G33840, AT1G33900, AT1G34010, AT1G34040, AT1G34320, AT1G34575, AT1G34770, AT1G35510, AT1G35625, AT1G35630, AT1G35880, AT1G36070, AT1G36240, AT1G36380, AT1G36675, AT1G38065, AT1G40083, AT1G43010,
AT1G43020, AT1G43310, AT1G43810, AT1G43900, AT1G43910, AT1G43970, AT1G44180, AT1G44542, AT1G44820, AT1G45110, AT1G45332, AT1G45688, AT1G47280, AT1G47310, AT1G47640, AT1G47845, AT1G48180, AT1G48200, AT1G48280, AT1G48490, AT1G48590, AT1G48720, AT1G48770, AT1G48800, AT1G48820,
AT1G49380, AT1G49475, AT1G49750, AT1G49940, AT1G49980, AT1G50000, AT1G50110, AT1G50510, AT1G50575, AT1G50580, AT1G50750, AT1G50760, AT1G50790, AT1G50820, AT1G50890, AT1G50910, AT1G51080, AT1G51210, AT1G51300, AT1G51310, AT1G51350, AT1G51400, AT1G51430, AT1G51610, AT1G51990,
AT1G52370, AT1G52470, AT1G52560, AT1G52565, AT1G52600, AT1G52603, AT1G52620, AT1G52720, AT1G52825, AT1G52870, AT1G52905, AT1G53035, AT1G53210, AT1G53260, AT1G53330, AT1G53460, AT1G53660, AT1G53780, AT1G53870, AT1G53875, AT1G53880, AT1G53890, AT1G53900, AT1G54680, AT1G54730,
AT1G54790, AT1G54950, AT1G54980, AT1G55160, AT1G55207, AT1G55230, AT1G55280, AT1G55673, AT1G55760, AT1G55880, AT1G55930, AT1G56100, AT1G56130, AT1G56350, AT1G56423, AT1G56460, AT1G56520, AT1G56540, AT1G56555, AT1G56610, AT1G56680, AT1G57620, AT1G57630, AT1G57650, AT1G57765,
AT1G58170, AT1G58807, AT1G59124, AT1G59885, AT1G59950, AT1G59960, AT1G60230, AT1G60460, AT1G60630, AT1G61260, AT1G61280, AT1G61420, AT1G61430, AT1G61460, AT1G61480, AT1G61500, AT1G61550, AT1G61640, AT1G61667, AT1G61740, AT1G61770, AT1G61890, AT1G62350, AT1G62515, AT1G62590,
AT1G62870, AT1G62880, AT1G62910, AT1G63140, AT1G63150, AT1G63290, AT1G63330, AT1G63410, AT1G63420, AT1G63730, AT1G63740, AT1G63750, AT1G63860, AT1G63870, AT1G63880, AT1G64100, AT1G64355, AT1G64430, AT1G64650, AT1G64880, AT1G64890, AT1G64910, AT1G64920, AT1G65080, AT1G65481,
AT1G65720, AT1G65850, AT1G65900, AT1G66000, AT1G66020, AT1G66060, AT1G66090, AT1G66110, AT1G66250, AT1G66510, AT1G66830, AT1G67390, AT1G67400, AT1G67460, AT1G67600, AT1G67660, AT1G67820, AT1G67850, AT1G67930, AT1G67950, AT1G68070, AT1G68080, AT1G68185, AT1G68270, AT1G68325,
AT1G68650, AT1G68730, AT1G69090, AT1G69190, AT1G69210, AT1G69290, AT1G69523, AT1G69650, AT1G69790, AT1G69980, AT1G70080, AT1G70180, AT1G70430, AT1G70500, AT1G70505, AT1G70630, AT1G70680, AT1G70870, AT1G71170, AT1G71200, AT1G71280, AT1G71490, AT1G71730, AT1G71740, AT1G71910,
AT1G72100, AT1G72190, AT1G72290, AT1G72340, AT1G72460, AT1G72530, AT1G72540, AT1G72840, AT1G72850, AT1G72870, AT1G72880, AT1G73240, AT1G73350, AT1G73470, AT1G73740, AT1G73750, AT1G73930, AT1G74055, AT1G74240, AT1G74400, AT1G74440, AT1G74530, AT1G74630, AT1G75200, AT1G75210,
AT1G75290, AT1G75335, AT1G75860, AT1G75890, AT1G75920, AT1G75960, AT1G76280, AT1G76290, AT1G76400, AT1G76570, AT1G76728, AT1G77010, AT1G77122, AT1G77170, AT1G77340, AT1G77350, AT1G77660, AT1G77730, AT1G77780, AT1G78150, AT1G78180, AT1G78450, AT1G78470, AT1G78480, AT1G78720
